Compound: 2-OLEOYL-LPA
Species: Homo sapiens
Database: DGIdb

Targets (4):
- GPR35 (G protein-coupled receptor 35): agonist; GuideToPharmacology
- LPAR1 (lysophosphatidic acid receptor 1): agonist; GuideToPharmacology
- LPAR3 (lysophosphatidic acid receptor 3): agonist; GuideToPharmacology
- LPAR2 (lysophosphatidic acid receptor 2): agonist; GuideToPharmacology
